diabetes insipidus
Mus musculus, Alliance of Genome Resources disease annotations

A kidney disease that is characterized by polydipsia and polyuria with a dilute urine having a specific gravity less than 1.010, hypernatremia, and dehydration.

Identifier: DOID:9409
Parent terms: is a pituitary gland disease; is a kidney disease
Child terms with annotated genes: central diabetes insipidus (1); Wolfram syndrome (3); nephrogenic diabetes insipidus (11)
Evidence codes: IEA electronic annotation

Associated genes (11):
- Has2 (hyaluronan synthase 2): marker via orthology, IEA based on Has2 (Rno)
- Prps2 (phosphoribosyl pyrophosphate synthetase 2): implicated via orthology, IEA based on PRS4 (Sce)
- Avp (arginine vasopressin): implicated via orthology, IEA based on AVP (Hsa), Avp (Rno)
- Bglap (bone gamma carboxyglutamate protein): marker via orthology, IEA based on BGLAP (Hsa)
- Aqp2 (aquaporin 2): implicated via orthology, IEA based on Aqp2 (Rno)
- Prps1 (phosphoribosyl pyrophosphate synthetase 1): implicated via orthology, IEA based on PRS4 (Sce)
- Prps1l1 (phosphoribosyl pyrophosphate synthetase 1-like 1): implicated via orthology, IEA based on PRS4 (Sce)
- Bglap3 (bone gamma-carboxyglutamate protein 3): marker via orthology, IEA based on BGLAP (Hsa)
- Gh (growth hormone): marker via orthology, IEA based on GH1 (Hsa)
- Prps1l3 (phosphoribosyl pyrophosphate synthetase 1-like 3): implicated via orthology, IEA based on PRS4 (Sce)
- Bglap2 (bone gamma-carboxyglutamate protein 2): marker via orthology, IEA based on BGLAP (Hsa)

Further genes annotated to more specific terms (13):
- Aqp3 (aquaporin 3)
- Avpr2 (arginine vasopressin receptor 2)
- Cisd2 (CDGSH iron sulfur domain 2)
- Clcnka (chloride channel, voltage-sensitive Ka)
- Grn (granulin)
- mt-Nd1 (NADH dehydrogenase 1, mitochondrial)
- Rnf40 (ring finger protein 40)
- Scnn1a (sodium channel, nonvoltage-gated 1 alpha)
- Sirt1 (sirtuin 1)
- Slc4a4 (solute carrier family 4 (anion exchanger), member 4)
- Stim1 (stromal interaction molecule 1)
- Uox (urate oxidase)
- Wfs1 (wolframin ER transmembrane glycoprotein)
